# Senile dementia

Organism: Homo sapiens
Source: Enrichr library DisGeNET
Set type: genes associated with a disease
Resource: https://www.disgenet.org

Genes (11):
- AHR (aryl hydrocarbon receptor)
- APOE (apolipoprotein E)
- APP (amyloid beta precursor protein)
- CUX1 (cut like homeobox 1)
- ESR1 (estrogen receptor 1)
- IL1A (interleukin 1 alpha)
- IL1B (interleukin 1 beta)
- MAPT (microtubule associated protein tau)
- MTHFR (methylenetetrahydrofolate reductase)
- NAT2 (N-acetyltransferase 2)
- NPPA (natriuretic peptide A)
